Gene list: GM2 gangliosidosis 0 variant
Species: Homo sapiens
Database: Enrichr library Rare Diseases AutoRIF ARCHS4 Predictions
Set type: genes associated with a disease
Resource: https://amp.pharm.mssm.edu/geneshot/

Genes (200):
ABCD1, ABHD12, ACE2, ACP2, ACP5, ACSL5, ADAMDEC1, ADAP2, ALDOB, AMN, AMPD3, ANPEP, ANXA11, AOC1, APOA4, ASAH1, BCL3, BTNL3, BTNL8, C1QA, C1QC, CAPG, CAST, CCR1, CCR5,
CD14, CD163, CD4, CD63, CD68, CDHR2, CDHR5, CEBPB, CES2, CHMP4B, CLCA1, CLCN7, CLRN3, CMKLR1, CPO, CREB3L3, CREG1, CTSA, CTSB, CTSD, CTSH, CTSL, CTSZ, CXCL16, CYFIP1,
CYP27A1, DEFA6, DGAT1, DPEP1, DPP4, DPP7, DRAM1, EMILIN2, ENG, ENPEP, ENTPD8, EPS8L3, FABP2, FAM20C, FBP1, FCGRT, FLVCR2, FPR3, FTL, FUCA1, FURIN, GAA, GBA1, GBA3, GM2A,
GNS, GPNMB, GRAMD4, GRN, GUCA2A, GUCA2B, GUCY2C, HMOX1, HSD17B11, ICAM1, IER3, IFI30, IFNGR2, IL13RA1, KCNQ1, LACC1, LAMP1, LASP1, LGALS3, LGALS9, LGMN, LHFPL2, LILRB4, LRP10, MAN2B1,
MAPK13, MAPKAPK2, MEP1A, MEP1B, METRNL, MGAM, MGAT1, MGAT4B, MISP, MMP14, MMP9, MOGAT2, MS4A4A, MTTP, MUC13, MVP, MYO1A, MYO1D, MYO9B, NAALADL1, NAGLU, NBL1, NHERF4, NINJ1, NPC2,
NPL, NR1H3, NUCB1, PEPD, PHGR1, PKD2L1, PLA2G7, PLAUR, PLB1, PLCB3, PLEKHO2, PLS1, PRAP1, PRR15L, PSAP, PTPRH, RAB20, RAB5C, RAB7B, RNASE1, SCPEP1, SDF4, SELENOP, SI, SIGLEC1,
SIRPA, SLAMF8, SLC10A2, SLC13A2, SLC15A3, SLC23A1, SLC36A1, SLC39A5, SLC46A3, SLC5A1, SLC5A9, SLC6A19, SLC7A7, SLC7A9, SLC9A3, SLCO2B1, SPHK1, SPSB1, SQOR, SQSTM1, SRXN1, STAB1, SURF4, SUSD6, TBC1D2,
TBC1D2B, TCN2, TDP2, TGOLN2, TMBIM1, TMBIM6, TMEM127, TMEM176B, TMEM51, TMIGD1, TNFRSF14, TNFRSF1A, TNS3, TOM1, TPCN1, TPP1, TREM2, TSPAN4, USH1C, VDR, VIL1, VSIG4, XPNPEP2, ZC3H12A, ZDHHC5
